Compound: acridin-9-amine hydrochloride
Species: Homo sapiens
Database: DSigDB
Evidence: ChEMBL activity

Targets (1):
- NFE2L2 (NFE2 like bZIP transcription factor 2): Potency 20596.2 nM
